Organism: Homo sapiens
Source: DisGeNET, all sources
Class: Disease or Syndrome

Score 0.3 or more (101):
ABAT, ACAT1, ACHE, ADCYAP1, ADORA2A, ADRA1B, AGT, ALAD, ALPL, APEX1, APOE, ATP7A, BCHE, BDNF, CAT, CCK, CHAT, CHRM1, CHRNA3, CHRNA4, CHRNA5, CHRNA7, CHRNB4, CLU, ABCC2,
CNR1, CRH, CYP11A1, DRD1, DRD2, DRD3, FAAH, FGF2, FOXG1, FOS, GABRA5, GAD2, GAMT, GNB3, GRIK1, HTR1A, HTR1B, IDH2, IFNB1, IL1B, IL6, IMPA1, INS, KCNA2, KCNJ11,
KCNQ2, LEP, LETM1, MECP2, MT3, NGF, NGFR, NOS1, NOS2, NPY, OPRK1, OPRM1, OXT, PAM, PDYN, POLG, POMC, PRKCD, PTGS2, PVALB, REST, SLC1A1, SLC2A1, SLC6A1, SLC6A2,
SLC8A1, SLC8A3, SOD2, SST, SSTR2, CDKL5, SYN2, TBCD, TCF4, TRH, TSC1, TSC2, SLC30A1, MPDZ, NRP2, SIGMAR1, PNKP, GHRL, RBFOX1, CNNM2, PLPPR1, SLC17A7, SLC12A5, MIB1, PIGM,
HCN1

Score 0.1 to 0.3 (1):
ABCB1

Disease: Atonic Absence Seizures
UMLS: C0751123
